medial amygdala, posteroventral part
Mus musculus (genes given as human orthologs), Harmonizome dataset Allen Brain Atlas Adult Mouse Brain Tissue Gene Expression Profiles

Set type: tissue
Association: gene-tissue associations by differential expression of gene across tissues
Measurement: gene expression by in situ hybridization

High expression (1029):
SLC25A43, AP5M1, PNCK, CDK5, HENMT1, CCDC42, TMEM116, ADGRE5, HINFP, PCDH18, GABRB1, PEX2, DBR1, CCDC137, COPS8, GNAZ, RAB2A, PBLD, NPY2R, SLC34A3, IFT56, DDX24, GRIK1, ADCY4, TRNT1,
CDRT4, CSMD3, TOX3, TFAP2A, SLC31A2, SPINT1, CFAP119, CLSPN, BOLL, PSAP, MBOAT7, PIGM, ZGPAT, MAP3K12, NT5C3B, ALKBH2, CHIC2, IL2RG, BRINP3, TMIE, PLXNC1, PRR15L, FAM241B, PGBDF, TRIM44,
SEPTIN6, FCSK, ATF6, LPIN3, GSDMA, ACVR2A, LIME1, IFI35, SGCE, ZBTB7C, PCDHA4, NUP160, ZWINT, CCDC177, CUL1, PLD3, TERF2IP, FOXO1, EIF4G1, NCAM2, PICK1, CD163, ADCY6, RAB11FIP3, CCIN,
ALDH3B1, NMI, SCN5A, CSE1L, CCKAR, POMGNT2, PRRC2B, INHA, ZNF14, KPRP, SPEM1, PDSS1, PIWIL1, SMPD4, PDE6A, TERT, RAB27A, MAEL, TRHR, GNPAT, GMDS, DBN1, HNRNPDL, ADGRL3, HNRNPC,
CARM1, POGLUT2, FHIP1A, CMBL, HNF1B, SYN2, TADA1, FBXO16, POMK, SMOC1, LRRC25, PDCD4, BCLAF1, SLC35F5, EEFSEC, OR10C1, RNF167, NLRP2, MOV10, ADAMTS13, AMIGO3, PRR12, CTCF, ALX3, SLC35G6,
IL25, ZNF524, VPS16, ARHGEF16, PEX5, TENT4B, DKK1, ANKMY2, CAMK2D, SPMIP10, VIL1, WDR19, AURKB, NUDT7, INTS4, RNPEPL1, MARCKSL1, LRBA, PIP5K1B, NUP43, TMLHE, PAH, ERLIN1, ZSWIM1, CASR,
TCF23, RAD54B, SLC43A1, SLC25A22, MALT1, TMEM82, NLRP4, SLC18A1, MSTN, METAP2, RIPOR3, LMO7, TLX1, RSPO3, GPRC6A, PNLIPRP2, MET, CD2AP, TMA16, SLC2A3, GPRIN1, NLE1, SLC22A1, SLC4A10, C11orf58,
CHMP4C, RAB11B, TTC38, VRK2, SLC25A23, PRPF19, RCL1, PIAS4, LRRC18, KLK5, RBM6, SLC13A5, MMP28, EGLN2, SLC22A12, TXNDC9, PAK3, KIAA0825, RBFOX1, ALDH18A1, PPP2CA, TOMM6, MED22, FEM1B, ARPC5L,
ANKZF1, IGSF8, RGL1, PROC, AP2S1, DEUP1, RUNX1T1, HMOX2, CA8, ILKAP, FAM111A, DNAJC16, AK2, CELF3, NEURL1, AMZ2, OPN1LW, SLC16A14, DSG1, GRHL1, HSPA1L, NOL11, ODAPH, TIFAB, EIF4G3,
KCNE4, SLC52A2, HMCN1, ASIC3, NRAP, LIPI, TMEM215, WNT1, PDXP, SIX1, PCDHB14, IL17D, RBM41, TRIQK, ATP5IF1, SESN3, SORBS2, TIA1, PLEKHA1, YLPM1, PDE6H, CHST1, CASZ1, PRNP, MARS1,
LMTK3, DMRTB1, MANSC4, EIF4ENIF1, UNC5D, RSL24D1, CLDN10, TMC4, LY6H, MACIR, EIF4EBP2, DNAJB11, AURKC, TTC4, BCL2L12, SFSWAP, MRPL27, EXOSC5, RAD54L, PXN, IFT27, ZNF558, ACOT8, MACC1, SPTBN4,
VLDLR, PSMD10, DLG5, ARGLU1, FBXL2, MATK, NANP, FLI1, ITPRIP, ERLEC1, LAPTM5, NME3, CABIN1, ENTR1, PCK1, TGS1, CCDC169-SOHLH2, GLRA3, GPC6, TRAM1L1, EFTUD2, TAPBPL, SKAP2, FAT4, GLCE,
CD3E, CDH16, SLC44A4, SLPI, WTIP, TBP, KLK12, EIF2B1, CHST9, MTCL3, UPF1, CCDC93, PEA15, SOAT2, ADGRG4, LENEP, ABHD16B, BAZ1B, VEGFC, NOL4L, GRIA1, FIZ1, ANAPC13, SDK1, TRIM24,
RPL21, TMEM9, PUS10, DRAXIN, INTS3, SSR3, CSPG4, GPR85, TCP1, CCDC122, MBTD1, YIPF5, CHL1, VILL, SEZ6L, PGLYRP3, PPP6R3, COMMD5, GRAMD1A, DHX30, MRPL52, GET4, PEX3, PPP1R3G, ALDH6A1,
SLX9, BNIP2, RUNX3, TSPAN10, SDC3, PER3, NAA16, GPS2, SF3B3, TLCD3A, FRRS1, B3GALNT1, HNF4G, BCL9L, STAMBP, POR, CBL, RPRM, LRRN2, RNF121, SCLY, MCM3AP, RGCC, RFX3, HARBI1,
ZBTB12, SUN5, ADGRB3, NPTX1, IRX1, SSH3, AMZ1, RIOK3, TM4SF4, N4BP1, PCDHA13, NOP16, TRAM1, GSTZ1, TSPOAP1, TRIB2, ZNF12, SEPTIN12, ESYT3, GALNT11, TRPV1, ETS2, RALA, ERBB4, DUSP26,
GALNT16, MICAL2, ZCCHC18, ARSI, ZNF507, CCNH, BDH2, GNAT2, ARMC7, DENR, SLC25A38, ZNF638, RMND1, HNRNPK, FOXJ3, CTDSPL2, ZNF275, REEP3, PLEKHF1, RNF217, TCERG1, PRSS46P, ZNF148, C3orf52, KCTD4,
CRIM1, MDP1, RASAL1, MRGPRX2, KYNU, TRIM25, PROZ, YIPF4, TRIM68, ATP2B4, TMEM140, ARF4, FZD3, RPS15, CCDC159, ACER1, MRPS34, GJB2, IRF5, MPI, PISD, PIGN, SPON2, SPINK1, TBCB,
C2CD5, RAC1, CDK9, MELTF, DDX25, TBPL1, PAQR3, MRPS31, ZNF770, HOOK3, HMG20A, ERC2, MPZL3, FLOT1, SLC44A3, MESP1, FGF2, AFG3L2, WNT9A, RAD51AP1, CDH13, NUP35, TCEAL9, EIPR1, TFR2,
CDK5R1, NPAS4, YIPF6, SCNN1B, CMTM4, ROGDI, GDF7, UQCRC2, FAM162A, TAF6L, MMP10, CBX5, ROR2, OGFOD1, KRAS, DPM1, ERCC3, PAOX, MCOLN2, CRISP2, SEPTIN5, SLCO2B1, KRT1, KCNC4, ACAP3,
TRMT2A, MEF2B, IMPG2, SLC30A8, PCGF6, PRKG1, EPX, YWHAG, CSRNP2, CLEC7A, ADGRL2, DLG4, NEO1, SACK1F, EMCN, FLVCR1, KRT13, CCRL2, CD300LB, TNFRSF12A, POFUT4, MAPK8IP2, SLURP1, CAPN9, XPO7,
SELE, SLAIN1, CYSLTR2, HP1BP3, RHBDF2, KDM4B, CPNE6, DHRS11, HES5, STC1, ELOF1, HNRNPD, P2RY12, RAG1, POLR1H, CLCA1, TRAPPC6B, FBH1, WFIKKN2, ARTN, ZNF25, HAUS3, ANKS1B, NUTF2, N4BP2,
GCH1, MACROD1, ZBTB22, FBXO8, KCNV2, IRF7, SIN3B, INPP1, ARL1, EARS2, TASP1, DIABLO, SHC2, KCNK9, GPN2, UNC119B, GTF2E1, CPA3, SPICE1, DDX46, STX12, TEKT3, CLK4, FAHD1, MYLK3,
MYBPC3, GPR152, GJA5, B9D2, CLDN8, KCNE3, GTF2F1, CBLC, TSGA10IP, HMG20B, SUN3, CDKN2C, TRA2A, POLR2B, PSMB5, MSL1, PAM, RALGPS2, KDF1, MEAF6, SERP2, USP42, NUB1, PRKCZ, GDF6,
STX1B, C3orf38, NR2F1, GNGT2, C19orf25, TCL1A, PFKFB4, NMT2, PES1, GCLC, C11orf65, LANCL2, NANS, CDA, TRMT6, VPS26C, ZBTB34, PADI6, KIN, NFU1, BORCS8, PKIA, LRR1, LIPK, NUDC,
AVEN, KAT2A, ASCC2, SARAF, COMMD10, APOA4, SPATA2L, CCNB1, GDPD2, OR2T6, HRAS, SUPT5H, GNG7, MRPL57, GABBR1, CCDC59, EFNA3, DEPDC1B, SPATA32, TRAM2, TFPT, CCL2, BTC, PPP1R7, KNG1,
AKAP11, FBXL16, MEA1, POLD2, RAX, GTF2F2, TXLNA, SUGP2, CRISPLD1, PSMD6, ZIC4, GTF2H1, SRSF6, PLEK2, PRSS21, JHY, BTG3, BUB1, ZNF623, LGALS4, MXD3, CIAO3, SLC45A2, MST1R, IGF2BP1,
UBL4A, AP2M1, RRP36, RIOX2, CA4, ARF5, CFAP20, ADAM7, TEX13A, ZNF354C, KCNK10, NELL2, SMPDL3B, RAB11FIP2, ANTXR2, GORASP1, PRKCE, FBXO10, AP3D1, OR51A7, ANKRD10, DCUN1D3, RNF2, ABCG2, CYP4F22,
PKIG, FBXO25, UBE2H, SLC2A9, RAD9B, SERPINA6, MYH11, PARD3B, MAP3K1, LCN2, SLAMF9, OTULINL, HDGF, OR4D5, ANKS4B, JPH4, TMEM273, PGBD1, PLAG1, TMPRSS11A, B4GALT2, LCK, MGST2, DLG1, PPP2R1A,
ZNF354A, SLC26A8, ATP6V1B1, OMA1, ZSCAN21, UVSSA, COA5, GFOD2, FMO2, IL17B, DUSP13B, PJA2, NDN, KRT23, YBX1, MYBBP1A, TCEA3, KDM8, CETN2, TCEA2, TRAFD1, BMP15, KANSL1, GPS1, NSUN2,
CARF, ARF1, POC1A, CYBA, ANKRD34A, GBP2, NDUFS6, NUP88, C8orf33, HYAL3, OTOG, LCN6, PECR, AUP1, JDP2, EPPIN-WFDC6, TLL2, ADCK2, RAPGEF4, PQBP1, UBQLN1, LIMD2, GIN1, FNDC3B, IL18BP,
C1orf74, OR2V2, LYPD1, MBD1, KCNQ1, WDR43, ERF, TAF5L, ERO1A, USP24, PTBP3, BTBD9, ZSWIM3, CCDC22, MAP3K6, ZCCHC8, EIF5A, SLC34A2, ANKRD13C, ZCCHC9, FKBP5, CETN1, PPP1R18, SULT1C2, HBS1L,
SYT5, APOF, HAUS7, CHCHD6, PNLIP, STYK1, STAT5B, CCN5, NCSTN, ROBO4, NLRC3, EIF2AK4, CADPS2, MTSS2, SLITRK5, TSPYL1, HIPK4, LILRA5, RP1L1, TFAP2C, TMEM128, HAUS8, F2RL1, LOC728763, WBP4,
PCMTD2, ABHD5, PTGES, FJX1, DHCR7, MTMR6, GAPVD1, SLC12A3, COL23A1, CRB1, PABIR1, VPS54, UCP2, SCN3B, ZNF362, SSX2IP, TWSG1, DCTPP1, LEFTY1, ARHGAP17, ARR3, DNAAF2, SLC25A32, AXIN1, POU2AF1,
LRFN5, MPG, EIF3C, L2HGDH, C19orf67, CACUL1, DDX5, TTC14, PAFAH1B2, TRIM27, PABPN1L, LCMT1, TOP3B, SH2B1, SHLD2, RNF183, ERAS, EVI2B, TRIB3, OR2C1, BAMBI, RAB20, ZHX2, EPHA6, PRR14,
SEC63, NXPH3, CLDN6, MFNG, MCM4, PNRC1, PADI3, MOGAT2, LRCH4, PCDHA2, SYNGAP1, PPAT, ADAMTS16, KLHL5, SLC39A8, SHMT1, CPSF6, SECTM1, MTARC2, NUAK1, C19orf81, INTS7, PLAGL1, THBS3, SLC9B1,
TPM3, ARHGAP1, SEMA6B, DDX39B, VDR, TNFAIP6, TDRD3, PDS5B, KIF22, EMP3, FAM90A1, SFXN2, NOB1, DNAJC10, LOC728392, IFNK, RREB1, CXCL16, MCFD2, PTPMT1, SYPL2, IFNA4, MBL2, GNL3L, MCEE,
PTPRN, SPAG7, WIPF1, SLC41A3, VPS28, DHRS4, ZBTB14, RNF130, XPNPEP2, WFS1, ALKBH8, SLC25A35, EGFR, ICOS, PWWP3B, CDH4, SDR9C7, PPP1R17, PLA2G4E, CORO1A, XPO1, SNCB, SMC5, LTBR, EIF3B,
SPTLC1, EIF4EBP3, SNRNP27, OCLN, NUCB2, FKBP1A, POLR3C, CA13, PLAC1, SF3A1, HGD, OR13D1, PACSIN1, TWF1, LUC7L, LYPD5, CCNB2, HTR3A, CNOT1, MFSD6L, ANKRD42, CDK5RAP1, RMI1, HPS1, IL18R1,
PPOX, EIF2B2, CNOT6L, ZFAND2B, ANGPTL1, SULT2B1, PPM1G, MAT2A, TMEM248, HOXA9, PHF23, KRT24, FNDC9, FGD4, ASF1A, MIOS, NPY, CYTIP, CNFN, INO80C, C1orf210, CEP63, PSME1, RPS7, TRIM28,
IL20RA, NFXL1, RPL31, RRP9, ASXL1, TMEM64, FKBP6, USP16, AMDHD2, ACTL6B, RCC1, STOML2, RPL27, RHOH, ATP9A, TMEM213, EXO5, PRPF8, GPR6, TJP1, ZNF483, TIMM50, KCNE2, RTN1, CBR3,
MEP1A, CNKSR1, MED27, PLEKHG4

Low expression (565):
ANO10 PAQR5 CPM ERC1 STARD9 PARPBP DAXX ADIPOR2 UFSP2 LSM1 WFIKKN1 STXBP3 MARCHF11 ZNHIT2 KCNK15 BACE1 PAQR8 NIPAL4 TMEM126B RALB DNHD1 STIP1 TSPAN11 ZFP30 RHOA
ACSS2 MRPL47 AGMO TEDDM1 PFN1 H1-6 G6PD UROD PHLPP1 SNRPD3 YES1 DSTN BCAR1 LYPLA1 OSBPL1A RUVBL2 PSEN2 TTC36 BLOC1S5 MIA3 IARS2 ASTE1 PHYKPL LRIF1 INTS12
TP53BP2 CADPS PM20D1 SLC36A1 GP9 XK LOC728637 LDLRAD4 SNPH KLHDC8A PHB1 CHODL ZFTRAF1 LAYN COX5A SDCBP GRPEL2 CHST4 GBF1 KNSTRN CCT6B CCDC18 C1QL4 C9orf72 PIERCE1
MVB12A EDN1 PIKFYVE GAB1 LLGL1 PHKG2 FANCM TMEM33 CFAP74 MS4A3 BACH2 SP1 TP53I13 GREM1 GPX4 CDC42BPB LSG1 GALNT9 ZSWIM5 ARID4B MXD1 EXOC6B TNFRSF10A BMP5 MAP4K4
PLEKHN1 SELENBP1 TMEM132C KCP DOK1 SYT15 MAP3K4 ERBB3 COX7B BEST1 ZDHHC9 FTO NDUFB5 SYTL2 SYNDIG1 OIT3 RTN4IP1 MUL1 SQSTM1 LRRC10B DCAF8 LNPEP FAM221B PLCL1 SEPTIN2
DGLUCY BRD10 INHBB DEGS1 SNAPIN HCN2 CNTNAP1 FRMD4B SLC25A39 CXCL3 ASPNAT NOL7 DAO NRBP1 CPLX1 KAT5 NDUFAF5 CYP24A1 FBXW5 SGO2 GLRX C9orf50 FRYL SBK3 GASK1B
MED18 MRPL34 LTC4S JRKL NREP ZBED3 SNX29 MAP3K8 RNF103 EOGT LIPF RWDD4 NFE2L3 ZNF354B KCNRG ZNF395 LSM10 DESI1 NDUFAF8 CTRC BPHL ATP6V1H DOCK5 PDP2 DIPK1B
HFM1 MIPOL1 FGD3 COL27A1 NAP1L4 MAST2 COX6A1 C22orf23 NUDT18 DNAH6 CFAP300 ACBD4 ZKSCAN2 LETM2 URGCP TBCD ST8SIA1 OGFOD2 TIMM13 DDX27 PRORP SUCLG1 HCN4 EPN3 ADRA1D
LPAR6 TMEM74 RPS20 SCN1A BCAS3 DIP2B DDIT3 CARMIL1 NMRAL1 KDM5D FAM184A TRNP1 UMODL1 ABCB8 ADPRH DDX1 MVB12B PPA1 TRIM72 DEPDC5 MPC2 IAH1 PTCHD1 MEN1 PITRM1
FAM227A PPTC7 SLC20A1 RASA2 ZP1 DPYSL2 LDAH UBQLN3 CASTOR2 PTAFR MSH6 RPS4Y1 PIK3CA SERPINB7 NFASC STAT2 PKN3 ACP6 TYMP NDUFC1 HIP1R PIEZO1 STEAP2 TUBGCP6 NFATC2
LOC101929469 FSD1 PHF7 RAB44 SEC24A NR1I2 FILIP1L GPAT4 SOD1 IVD SLC35C1 EPPIN EIF4A2 PCGF2 CDK16 EGFL8 SPATA31G1 MROH1 PI4K2A HCFC1R1 MSH5 NME2 TONSL AMIGO1 SPTAN1
EHD4 FBXL17 CEACAM19 MIGA1 GRM6 MYPOP TTLL5 PDE1C RAB33A CC2D1B FRY ABCB9 XCR1 WNT8B CD109 ZNF519 GXYLT1 TMEM45B COPS5 SLC71A1 STK38L EHMT1 ARFGEF3 ZFYVE9 TCIRG1
PNN ALDOA GTPBP8 PTP4A3 OSGIN2 KLHL9 FNIP2 SOS2 STARD5 LUZP2 FOXN4 IDH3G METTL26 CPB1 FRMPD4 TPST2 LARP4 EBPL SYT12 FBXO33 WNK1 HDHD3 CLDN11 CACNG7 PDE12
GPBP1L1 DHDDS GPM6A SCGN COPS3 ACTG2 UGT8 STRBP KIAA0513 UBE3C PAX4 KIF13A SF3B2 VPS36 SLC22A23 CCL13 ITGB1BP1 MRS2 APOBR SKIC3 PCID2 ALDH1A1 DNAH12 GPR143 BPGM
DNAJC11 FAF2 MRGPRX4 PMM2 MIX23 SLC9B2 JCAD EIF5A2 NFKBID SCN4B CLVS1 DHX35 PHIP STX8 LYPD4 LGI3 TUBA3E SLC61A1 RUFY2 SLFN12L NIF3L1 CLUH INPP5A SRD5A3 CD207
PPP2R1B CHCHD2 CHML DNAJC25 SNX32 EGFLAM CPVL GOLPH3 ZBTB4 ANXA6 MAPKAPK3 ENPP2 COL11A2 MAP7D2 NIPAL1 USP51 RPS6KB2 ATP5F1A NAALADL1 SNX6 PMEL FGF6 HIPK3 KLC4 KNOP1
RPS6KA1 PLEKHG3 ZMAT4 TMEM247 VWA5B1 ZNF488 SYPL1 SCAND1 SLC24A2 STX6 EZR NPC1 PSAT1 CRYGS MSANTD4 DRC4 ODR4 SPTLC3 C5orf63 ATG3 FAM78B ADPRM FN3K NSMCE2 HECW2
CANX SMAD1 PDIA5 SP2 CLIC4 N4BP3 ZNF804B PI15 TPI1 DRG1 FA2H HR DDRGK1 NTRK1 MIF SERF2 STON2 FAM185A SULT4A1 KCTD14 PDIA6 CLDN17 REPS2 CROT MAP7D1
ZNF266 CORO6 PANX1 OPALIN STK31 GATAD1 INPP5D CDAN1 METTL5 ATAD5 IDH3B PPFIA1 ASB13 BSDC1 FGF18 NUS1 SHCBP1 TIGAR RPRD1B DIPK2A EIF1B CLDN5 CENPC SLC12A2 MOSPD2
C14orf93 GPR180 TIMM23 SOD3 DNMT3A PSMB9 SPSB1 FAM193A ST6GALNAC1 RAF1 CD248 C2orf81 ORC2 GPR158 TSPAN17 PRKCB SLA2 KLF6 COPRS GYS1 FHOD3 SELENOI B4GALT5 FAM117A KLF3
STOX1 CCL3L3 ESPL1 ANKRD34B ELAC2 HCCS SMARCD2 ELOVL6 DMAP1 ERGIC2 TSGA10 BRSK2 SPX POLD4 GSTM2 TPT1 PSMB1 LAMTOR2 HIRA VMP1 BPNT1 UBR1 CPSF2 PRDX4 HAUS2
SGPL1 ATP5F1C SPOP BRD7 CDR2L ARHGAP21 CHCHD10 CERK CCSER1 ODAM DDX49 PCDH10 SLC7A10 PIDD1 NUP98 MTHFD1 ADAMTSL3 WDTC1 MORC4 CALCB LIN28B BEAN1 SYNPO2L INPP5J CDK5RAP2
FNDC5 TSPAN3 GRM4 SLC9D1 AUH LANCL3 MBD2 COPS6 BRS3 MGRN1 TSG101 FAM170A PSTK HSPA12B EXOG
